GO term: vacuolar transport
Species: Macaca mulatta
Database: Gene Ontology annotations
Description: The directed movement of substances into, out of or within a vacuole.
Identifier: GO:0007034
Parent terms: is a intracellular transport
Child terms with annotated genes: protein targeting to vacuole (33); Golgi to vacuole transport (24); lysosomal transport (102); late endosome to vacuole transport (19)
Aspect: biological process
Evidence codes: IBA biological aspect of ancestor; IEA electronic annotation

Genes annotated directly (4):
- NDFIP1 (Nedd4 family interacting protein 1): involved in, IEA
- NDFIP2 (Nedd4 family interacting protein 2): involved in, IEA
- VPS41 (VPS41 subunit of HOPS complex): involved in, IEA; IBA
- VPS4B (vacuolar protein sorting 4 homolog B): involved in, IEA

Genes annotated directly: involved in, IBA (6):
LOC718128, CLEC16A, LOC106995287, VIPAS39, ATP6V0D2, VPS51

Further genes annotated to more specific terms (130):
- A0A1D5QK65
- A0A5F8A6J7
- AKTIP (AKT interacting protein)
- ANKFY1 (ankyrin repeat and FYVE domain containing 1)
- AP1G1 (adaptor related protein complex 1 subunit gamma 1)
- AP1M1 (adaptor related protein complex 1 subunit mu 1)
- AP1M2 (adaptor related protein complex 1 subunit mu 2)
- AP2M1 (adaptor related protein complex 2 subunit mu 1)
- AP3B1 (adaptor related protein complex 3 subunit beta 1)
- AP3B2 (adaptor related protein complex 3 subunit beta 2)
- AP3D1 (adaptor related protein complex 3 subunit delta 1)
- AP3M1 (adaptor related protein complex 3 subunit mu 1)
- AP3M2 (adaptor related protein complex 3 subunit mu 2)
- AP3S1 (adaptor related protein complex 3 subunit sigma 1)
- AP3S2 (adaptor related protein complex 3 subunit sigma 2)
- AP4M1 (adaptor related protein complex 4 subunit mu 1)
- ARL8A (ADP ribosylation factor like GTPase 8A)
- ARL8B (ADP ribosylation factor like GTPase 8B)
- ATP13A2 (ATPase cation transporting 13A2)
- BECN1 (beclin 1)
- BECN2 (beclin 2)
- BIN1 (bridging integrator 1)
- CCDC91 (coiled-coil domain containing 91)
- CHMP1B (charged multivesicular body protein 1B)
- CHMP2A (charged multivesicular body protein 2A)
- CHMP2B (charged multivesicular body protein 2B)
- CHMP3 (charged multivesicular body protein 3)
- CHMP4A (charged multivesicular body protein 4A)
- CHMP4B (charged multivesicular body protein 4B)
- CHMP4C (charged multivesicular body protein 4C)
- CHMP5 (charged multivesicular body protein 5)
- CHMP6 (charged multivesicular body protein 6)
- CHMP7 (charged multivesicular body protein 7)
- CLN3 (CLN3 lysosomal/endosomal transmembrane protein, battenin)
- CLU (clusterin)
- DCTN1 (dynactin subunit 1)
- DENND3 (DENN domain containing 3)
- DTX3L (deltex E3 ubiquitin ligase 3L)
- EHD3 (EH domain containing 3)
- EPG5 (ectopic P-granules 5 autophagy tethering factor)
- FHIP1B (FHF complex subunit HOOK interacting protein 1B)
- GAK (cyclin G associated kinase)
- GCC2 (GRIP and coiled-coil domain containing 2)
- GGA3 (golgi associated, gamma adaptin ear containing, ARF binding protein 3)
- GNPTAB (N-acetylglucosamine-1-phosphate transferase subunits alpha and beta)
- GPRASP1 (G protein-coupled receptor associated sorting protein 1)
- GRN (granulin precursor)
- HGS (hepatocyte growth factor-regulated tyrosine kinase substrate)
- HOOK1 (hook microtubule tethering protein 1)
- HOOK2 (hook microtubule tethering protein 2)
- HOOK3 (hook microtubule tethering protein 3)
- HSPA8 (heat shock protein family A (Hsp70) member 8)
- IGF2R (insulin like growth factor 2 receptor)
- KIF13A (kinesin family member 13A)
- LAMP2 (lysosomal associated membrane protein 2)
- LAPTM5 (lysosomal protein transmembrane 5)
- LYSET (lysosomal enzyme trafficking factor)
- LYST (lysosomal trafficking regulator)
- M6PR (mannose-6-phosphate receptor, cation dependent)
- MFSD1 (major facilitator superfamily domain containing 1)
- MGRN1 (mahogunin ring finger 1)
- MON1A (MON1 homolog A, secretory trafficking associated)
- MON1B (MON1 homolog B, secretory trafficking associated)
- MON2 (MON2 homolog, regulator of endosome-to-Golgi trafficking)
- MTM1 (myotubularin 1)
- MVB12A (multivesicular body subunit 12A)
- NBR1 (NBR1 autophagy cargo receptor)
- NEDD4 (NEDD4 E3 ubiquitin protein ligase)
- NPC1 (NPC intracellular cholesterol transporter 1)
- NPC2 (NPC intracellular cholesterol transporter 2)
- OSBPL1A (oxysterol binding protein like 1A)
- PCSK9 (proprotein convertase subtilisin/kexin type 9)
- PIK3R4 (phosphoinositide-3-kinase regulatory subunit 4)
- PINK1 (PTEN induced kinase 1)
- PLEKHF1 (pleckstrin homology and FYVE domain containing 1)
- PLEKHF2 (pleckstrin homology and FYVE domain containing 2)
- PLEKHM1 (pleckstrin homology and RUN domain containing M1)
- POMK (protein O-mannose kinase)
- PRKN (parkin RBR E3 ubiquitin protein ligase)
- PSAP (prosaposin)
- PTPN23 (protein tyrosine phosphatase non-receptor type 23)
- RAB7A (RAB7A, member RAS oncogene family)
- RAB7B (RAB7B, member RAS oncogene family)
- RBSN (rabenosyn, RAB effector)
- RUFY4 (RUN and FYVE domain containing 4)
- SCARB2 (scavenger receptor class B member 2)
- SCYL2 (SCY1 like pseudokinase 2)
- SLC17A9 (solute carrier family 17 member 9)
- SLC30A2 (solute carrier family 30 member 2)
- SLC30A3 (solute carrier family 30 member 3)
- SLC30A4 (solute carrier family 30 member 4)
- SLC45A1 (solute carrier family 45 member 1)
- SMURF1 (SMAD specific E3 ubiquitin protein ligase 1)
- SNAPIN (SNAP associated protein)
- SNF8 (SNF8 subunit of ESCRT-II)
- SNTB2 (syntrophin beta 2)
- SNX16 (sorting nexin 16)
- SNX32 (sorting nexin 32)
- SORL1 (sortilin related receptor 1)
- SORT1 (sortilin 1)
- SQSTM1 (sequestosome 1)
- STAM (signal transducing adaptor molecule)
- TGFBRAP1 (transforming growth factor beta receptor associated protein 1)
- TM9SF1 (transmembrane 9 superfamily member 1)
- TMEM106B (transmembrane protein 106B)
- TPCN2 (two pore segment channel 2)
- TRAK1 (trafficking kinesin protein 1)
- UBXN6 (UBX domain protein 6)
- VAMP7 (vesicle associated membrane protein 7)
- VCP (valosin containing protein)
- VPS16 (VPS16 core subunit of CORVET and HOPS complexes)
- VPS18 (VPS18 core subunit of CORVET and HOPS complexes)
- VPS25 (vacuolar protein sorting 25 homolog)
- VPS28 (VPS28 subunit of ESCRT-I)
- VPS33A (VPS33A core subunit of CORVET and HOPS complexes)
- VPS36 (vacuolar protein sorting 36 homolog)
- VPS37A (VPS37A subunit of ESCRT-I)
- VPS37B (VPS37B subunit of ESCRT-I)
- VPS37C (VPS37C subunit of ESCRT-I)
- VPS37D (VPS37D subunit of ESCRT-I)
- VPS39 (VPS39 subunit of HOPS complex)
- VPS4A (vacuolar protein sorting 4 homolog A)
- VPS52 (VPS52 subunit of GARP complex)
- VPS53 (VPS53 subunit of GARP complex)
- VPS54 (VPS54 subunit of GARP complex)
- VPS8 (VPS8 subunit of CORVET complex)
- VTA1 (vesicle trafficking 1)
- VTI1A (vesicle transport through interaction with t-SNAREs 1A)
- VTI1B (vesicle transport through interaction with t-SNAREs 1B)
- ZFYVE16 (zinc finger FYVE-type containing 16)
